Organism: Homo sapiens
Source: Comparative Toxicogenomics Database

Marker or mechanism genes (4):
- TIRAP (TIR domain containing adaptor protein): PMID 17322885
- HP (haptoglobin): PMID 16597321
- SLC11A1 (solute carrier family 11 member 1): PMID 16597321
- CORO1A (coronin 1A): PMID 16040207

Disease: Tuberculosis
Identifier: MESH:D014376
